positive regulation of epithelial cell differentiation
Homo sapiens, Harmonizome dataset GO Biological Process Annotations 2015

Any process that activates or increases the frequency, rate or extent of epithelial cell differentiation. (Gene Ontology, GO_0030858)

Link: http://amigo.geneontology.org/amigo/term/GO:0030858
Set type: biological process

Genes (53):
NKX6-1, WNT10B, LHX1, PAX6, FOXJ1, SOX2, ALOX12, BMP4, GDNF, ZEB2, KITLG, CYP27B1, NCOA3, ADAMTS9, VDR, CD24, PRKCH, S1PR2, GDF2, MED1, PAX2, BMP6, NUMB, CTNNB1, BTG1,
AHI1, MACROH2A1, SOX9, ADIPOQ, APC, ALOX15B, ACVRL1, SFN, MACROH2A2, TRIM16, PAX8, IL20, RFX3, MESP1, IL13, CDKN2B, PROM1, BAD, TMEM100, SFRP4, KDF1, BCL2, ETV2, DMBT1, ADAMTS20,
NOTCH1, ATOH1, LIF
